Gene list: NIK/NF-kappaB signaling
Species: Homo sapiens
Database: Harmonizome dataset GO Biological Process Annotations 2023
Description: The process in which a signal is passed on to downstream components within the cell through the NIK-dependent processing and activation of NF-KappaB. Begins with activation of the NF-KappaB-inducing kinase (NIK), which in turn phosphorylates and activates IkappaB kinase alpha (IKKalpha). IKKalpha phosphorylates the NF-Kappa B2 protein (p100) leading to p100 processing and release of an active NF-KappaB (p52). (Gene Ontology, GO_0038061)
Link: http://amigo.geneontology.org/amigo/term/GO_0038061
Set type: biological process
Association: gene-biological process associations from curated gene annotations
Measurement: association by literature curation

Genes (33):
MAP3K14, BIRC3, AMFR, CHI3L1, TAB3, NFKBIA, TNFRSF10A, IRAK1, TRAF2, TAB2, COPS8, NFKB2, RELB, TLR6, MAP3K7, BIRC2, TIRAP, NFKB1, ZFP91, TLR3, RELA, MALT1, BTRC, TNFRSF10B, CREBBP,
DICER1, CARD14, CARD10, AKT1, REL, TRAF6, TNFSF15, CHUK
